GO term: tau-protein kinase activity
Species: Bos taurus
Database: Gene Ontology annotations
Description: Catalysis of the reaction: ATP + tau-protein = ADP + O-phospho-tau-protein on serine and threonine residues.
Identifier: GO:0050321
Synonyms: [Tau protein] kinase activity
Parent terms: is a protein serine/threonine kinase activity
Aspect: molecular function
Evidence codes: IBA biological aspect of ancestor; IEA electronic annotation; ISS sequence or structural similarity

Genes annotated directly (4):
- CDK5 (cyclin dependent kinase 5): enables, ISS
- CSNK1D (casein kinase 1 delta): enables, IEA; ISS
- MARK4 (microtubule affinity regulating kinase 4): enables, IBA
- TSSK1 (testis specific serine kinase 1): enables, IBA

Genes annotated directly: enables, IEA (8):
BRSK1 BRSK2 GSK3A GSK3B MARK1 MARK2 MARK3 PRKAA1
